GO term: respiratory chain complex I
Species: Candida dubliniensis CD36
Database: Gene Ontology annotations
Description: Respiratory chain complex I is an enzyme of the respiratory chain. It consists of several polypeptide chains and is L-shaped, with a horizontal arm lying in the membrane and a vertical arm that projects into the matrix. The electrons of NADH enter the chain at this complex.
Identifier: GO:0045271
Synonyms: NADH dehydrogenase (ubiquinone) complex; NADH dehydrogenase complex (ubiquinone); NADH-Q oxidoreductase complex
Parent terms: is a NADH dehydrogenase complex; is a respiratory chain complex; is a transmembrane transporter complex
Aspect: cellular component
Evidence codes: IEA electronic annotation

Genes annotated directly (1):
- CD36_00630 (uncharacterized protein): part of, IEA
